Organism: Mus musculus
Source: miEAA, GO Annotations indirect mature

microRNAs (25):
- mmu-miR-124-3p
- mmu-miR-1264-3p
- mmu-miR-181a-5p
- mmu-miR-297b-3p
- mmu-miR-301b-3p
- mmu-miR-30e-5p
- mmu-miR-329-3p
- mmu-miR-340-5p
- mmu-miR-342-3p
- mmu-miR-344d-3p
- mmu-miR-344e-3p
- mmu-miR-362-3p
- mmu-miR-377-3p
- mmu-miR-410-3p
- mmu-miR-425-5p
- mmu-miR-466a-3p
- mmu-miR-466d-3p
- mmu-miR-466e-3p
- mmu-miR-466i-3p
- mmu-miR-466l-3p
- mmu-miR-466n-3p
- mmu-miR-467g
- mmu-miR-511-3p
- mmu-miR-669m-3p
- mmu-miR-760-5p

microRNA set: regulation of cysteine metabolic process (GO:1901494)
